microRNA: mmu-miR-320-3p
Species: Mus musculus
Database: DIANA-TarBase v9

Targets supported by HITS-CLIP (2100):
1110002E22Rik, 1600014C10Rik, 2310057M21Rik, 2900026A02Rik, 4930503L19Rik, 5031439G07Rik, 5730455P16Rik, 6030458C11Rik, Aadac, Aars1, Aass, Abca1, Abca6, Abcb10, Abcb4, Abcb7, Abcc2, Abcc3, Abcd2, Abcd3, Abce1, Abcf3, Abhd10, Abhd13, Abhd14b,
Abhd18, Abhd3, Acaa2, Acadl, Acads, Acadvl, Acap3, Acmsd, Aco1, Aco2, Acox1, Actr1a, Actr1b, Actr2, Actr6, Adam10, Adamts1, Adar, Adcy9, Adgre1, Adnp, Adprhl1, Adrm1, Adss2, Aebp2,
Afap1l1, Aff4, Afg3l2, Afmid, Agap1, Agfg1, Ago1, Ago3, Ago4, Agpat3, Agps, AI182371, Aifm1, Aifm2, Aig1, Aip, Ak3, Akap1, Akap13, Akap6, Akr1c12, Akr1c19, Akr1e1, Alad, Alas1,
Alb, Aldh2, Aldh3a2, Aldh4a1, Aldh6a1, Aldh8a1, Aldob, Alg10, Alg11, Alkbh3, Alpk2, Alpk3, Alyref, Ampd3, Amy1, Anapc5, Ank, Ankfy1, Ankmy2, Ankrd1, Ankrd11, Ankrd13a, Ankrd13b, Ankrd13c, Ankrd17,
Ankrd26, Ankrd28, Ankrd50, Ankrd52, Ankzf1, Ano10, Anpep, Anxa1, Anxa11, Anxa7, Aox1, Aox3, Ap1b1, Ap1g1, Ap2a1, Ap2b1, Ap2m1, Ap4e1, Apc, Apex2, Api5, Aplp2, Apob, Apoh, App,
Aqp1, Aqp9, Aqr, Arap3, Arf1, Arf3, Arfgef1, Arfgef2, Arfip2, Arhgap19, Arhgap42, Arhgap5, Arid1a, Arid1b, Arid5a, Arid5b, Arih1, Arl14ep, Arl5b, Arl6ip1, Arnt, Arpc2, Arpc4, Arpp19, Arrb1,
Asl, Aspdh, Asph, Asxl1, Atad2, Atf2, Atf3, Atf7, Atf7ip, Atl2, Atm, Atmin, Atosa, Atp11c, Atp13a3, Atp1a1, Atp1a2, Atp1b1, Atp2b1, Atp2b4, Atp5f1b, Atp5if1, Atp5mc3, Atp6ap2, Atp6v0d1,
Atp6v1a, Atp6v1e1, Atp7a, Atp8a2, Atp9b, Atrn, Atxn1, Atxn2, Atxn7l1, Auh, Axin1, Azin1, B230219D22Rik, B4galt1, B4galt6, Bag1, Bag3, Bag6, Bahcc1, Bambi, Basp1, Baz2a, Bcap29, Bcap31, Bche,
Bcl2l1, Bcl9l, Bcor, Bicral, Birc6, Bkgd, Bltp2, Bltp3a, Bmpr1a, Bmpr2, Bms1, Bptf, Brd2, Brd9, Brwd1, Bsdc1, Btf3, Btg1, Bzw2, C030006K11Rik, C1qa, C1qbp, C2cd2l, C3, C3ar1,
C4b, C4bp, C8b, C9orf72, Ca14, Ca5b, Cab39, Cacul1, Cadm1, Cadps2, Calm1, Calu, Camta1, Canx, Caprin1, Capza2, Card10, Card19, Carm1, Casp3, Cat, Cav1, Cavin3, Cavin4, Cbfb,
Cbl, Cbx5, Cbx6, Ccar2, Ccdc186, Ccdc47, Ccdc6, Ccdc85b, Ccdc88a, Ccnd2, Ccnd3, Ccnj, Ccnt2, Ccny, Ccpg1, Ccr2, Cct2, Cd14, Cd164, Cd180, Cd300a, Cd36, Cd47, Cd72, Cd9,
Cd93, Cdc27, Cdc34, Cdc34b, Cdc37l1, Cdc42, Cdc42bpa, Cdc42bpb, Cdc42se1, Cdc50a, Cdh13, Cdk14, Cdk17, Cdk5r1, Cdk6, Celf1, Celf2, Celsr1, Cep170, Cep192, Cep350, Cers6, Ces1b, Cfap36, Cfhr2,
Cfl1, Cfl2, Cflar, Cgnl1, Ch25h, Chchd3, Chd1, Chmp5, Chpt1, Chsy3, Cic, Ckb, Clasp1, Clcc1, Clcn3, Clcn5, Cldnd1, Clec12a, Clic4, Clic5, Clip1, Clk4, Clmn, Clns1a, Clta,
Cltc, Clu, Cmah, Cmip, Cmtm4, Cmtr2, Cmya5, Cnot1, Cnot6, Cnot6l, Cnpy4, Cobll1, Cog6, Cog7, Col17a1, Col4a1, Col4a5, Colec10, Copb1, Copb2, Copg1, Copg2, Cops2, Cops3, Cops4,
Corin, Coro1c, Cox14, Cox17, Cpd, Cpeb3, Cpeb4, Cped1, Cpn2, Cpne3, Cps1, Cpsf1, Cpsf6, Cpsf7, Cpt1b, Creb1, Crebbp, Crebl2, Creg1, Crip2, Crk, Crlf3, Crybg3, Csf2rb, Csf2rb2,
Csnk1a1, Ctbp1, Ctnna1, Ctnnb1, Ctps2, Ctsc, Ctsl, Cttnbp2nl, Cul1, Cul3, Cul4a, Cux1, Cx3cr1, Cxadr, Cxcr4, Cyb5b, Cyfip1, Cyld, Cyp1a2, Cyp2c29, Cyp2c70, Cyp2d9, Cyp2e1, Cyp4v3, Cyp51,
Cyp7b1, D630045J12Rik, Dab2, Dad1, Dag1, Daglb, Dbnl, Dbt, Dcaf11, Dcaf5, Dcakd, Dchs1, Dcp1a, Dcp2, Dcstamp, Dctn1, Dctn3, Dctn5, Dcun1d3, Ddb1, Ddx17, Ddx24, Ddx46, Ddx5, Decr1,
Dennd1b, Dennd4b, Dennd4c, Dennd5a, Depp1, Deptor, Dera, Det1, Dgat1, Dgkd, Dgkh, Dhcr24, Dhrs1, Dhx30, Dhx40, Dhx9, Diaph1, Dip2b, Dip2c, Dipk2a, Dld, Dlg3, Dlst, Dmgdh, Dmxl1,
Dnaaf5, Dnaaf9, Dnaja2, Dnajb11, Dnajb12, Dnajb14, Dnajb9, Dnajc16, Dnajc22, Dnajc3, Dnajc7, Dnm1l, Dnmbp, Dnmt1, Dnmt3a, Dock10, Dock8, Dop1a, Dop1b, Dot1l, Dpm3, Dpy19l4, Dpyd, Dpysl2, Dpysl3,
Dr1, Dsp, Dst, Dstn, Dstyk, Dtd1, Dtx4, Dusp1, Dusp3, Dusp6, Dvl1, Dync1h1, E2f3, E2f5, Ebna1bp2, Ech1, Eci2, Ecm1, Ecm2, Ecpas, Edc4, Edem1, Eed, Eef1akmt1, Efhd2,
Egfr, Egr1, Ehhadh, Ei24, Eid1, Eif2ak3, Eif2b1, Eif2b3, Eif3c, Eif3l, Eif4b, Eif4e2, Eif4ebp2, Eif4g2, Eif4h, Elf2, Elk4, Ell2, Elmo1, Eloa, Elof1, Elovl2, Elovl6, Elp2, Emc8,
Eme2, Emp1, Emp3, Ensa, Entpd5, Ep300, Epas1, Epb41, Ephx2, Eprs1, Eps15, Erbin, Ergic3, Erlin1, Erlin2, Ero1b, Errfi1, Esco1, Etfa, Etfb, Etfdh, Etnk1, Etnk2, Etv3, Evi5,
Evi5l, Exo1, Exoc2, Exoc4, Extl3, F5, F7, Faah, Fabp3, Fah, Fam124a, Fam20a, Fam32a, Fam3a, Fam3c, Fam53c, Farp2, Fasn, Fastk, Fat1, Fbrs, Fbxl17, Fbxl4, Fbxo22, Fbxo28,
Fbxo3, Fbxo7, Fbxw11, Fbxw7, Fcgr1, Fcgr2b, Fcho2, Fdft1, Fdx1, Fech, Fem1b, Fermt2, Fgd4, Fgd6, Fgg, Fgl2, Fhip2a, Fhl1, Fhod1, Fitm2, Fkbp1a, Fli1, Flna, Flnc, Flvcr2,
Fmo1, Fmo5, Fmr1, Fn1, Fnbp1, Fnip1, Fnip2, Fntb, Fos, Fosb, Fosl2, Foxj3, Foxk1, Foxn3, Foxo3, Foxp1, Foxred1, Frmd4a, Frs2, Fry, Fscn1, Fsd2, Fubp1, Fuom, Furin,
Fus, Fxr1, Fyco1, Fzd8, G3bp2, Gab1, Gabpb2, Gak, Galk2, Galnt1, Galnt10, Gan, Gapvd1, Garre1, Gas2l3, Gata3, Gata4, Gatb, Gatd1, Gatd3a, Gba1, Gbe1, Gbp7, Gcfc2, Gck,
Gclc, Gcnt1, Gcnt2, Gfm1, Gfpt1, Gfra1, Gga3, Ggt6, Ghitm, Gle1, Glg1, Glul, Gm20604, Gm20683, Gm21969, Gm27021, Gm28036, Gm37988, Gm42878, Gm44502, Gm44503, Gm49368, Gm49388, Gm50253, Gnai2,
Gnaq, Gnb1, Gng2, Gnmt, Gns, Golga3, Golga4, Golph3, Golt1b, Gon4l, Gopc, Gosr1, Got1, Gpat4, Gpatch2l, Gpd2, Gphn, Gpi1, Gpr107, Gpr155, Gpr22, Gpt2, Gramd1b, Gramd2b, Grik2,
Grk6, Grpel1, Gsk3b, Gss, Gstz1, Gtf2a1, Gtf3c2, Gtpbp2, Gxylt1, Gyg1, Gys2, Gzmb, H1f0, H2-Aa, H4c14, H6pd, Habp2, Hadha, Hadhb, Hal, Hapstr1, Hbp1, Hc, Hcfc1, Hcn2,
Hdac6, Hdgfl2, Hdhd2, Hdlbp, Heatr5b, Hectd1, Hectd4, Heg1, Helz, Helz2, Herc1, Herc2, Herc3, Hexa, Hexb, Hibadh, Hif1a, Hipk1, Hipk2, Hltf, Hmbs, Hmgcs2, Hmgn1, Hnrnpa2b1, Hnrnpa3,
Hnrnpc, Hnrnph2, Hnrnpm, Hnrnpu, Hook1, Hook3, Hp, Hp1bp3, Hprt1, Hps3, Hrg, Hs3st3b1, Hsbp1, Hsd17b10, Hsd17b8, Hsdl2, Hsp90aa1, Hspa14, Hspa1a, Hspb7, Hspb8, Hspg2, Hsph1, Htt, Huwe1,
Hycc2, Hyi, Hykk, Hyou1, Hypk, Iars1, Iba57, Ice1, Id2, Id3, Ide, Idh1, Ido2, Ier5, Ifi27, Ifi47, Ifih1, Ifit2, Ifnar1, Ifrd1, Ift172, Ift52, Igf1, Igf2bp1, Igf2r,
Igfbp1, Igfbp4, Ikbkg, Ikzf1, Il6ra, Il6st, Il7r, Ilk, Ilrun, Immt, Imp3, Impa1, Inmt, Ino80d, Inpp4a, Inppl1, Insig1, Insig2, Insr, Ints12, Ints5, Ints7, Ipo11, Ipo4, Ipo7,
Ipo8, Iqgap1, Iqgap2, Iqgap3, Iqsec2, Irak2, Ireb2, Irf2bp2, Irgq, Itch, Itga1, Itga4, Itga7, Itgav, Itgb1, Itgb5, Itih1, Itih3, Itpkb, Itprid2, Itpripl2, Itsn2, Ivd, Ivns1abp, Jak1,
Jak2, Jarid2, Jmjd1c, Jund, Kank2, Kat7, Kbtbd12, Kbtbd2, Kdelr1, Kdelr2, Kdm2a, Kdm3a, Kdm3b, Kdm5a, Kdm5b, Kdm7a, Kdsr, Keg1, Kif1b, Kif1c, Kif2a, Klc1, Klf10, Klf11, Klf13,
Klf15, Klf7, Klf9, Klhdc10, Klhdc2, Klhdc3, Klhl11, Klhl15, Klhl2, Klhl24, Klhl30, Klhl5, Klhl7, Kmt2a, Kmt2d, Kmt2e, Kpna1, Kpna3, Kpna4, Kpnb1, Krabd3, Kras, Lamb2, Lamc1, Lamp1,
Lamp2, Lancl1, Larp4b, Lars1, Las1l, Lats2, Lcat, Lclat1, Ldlr, Ldlrap1, Lemd3, Lgals3, Lgalsl, Lhfpl2, Limch1, Limd1, Lipa, Lipg, Litaf, Lman1, Lmbr1l, Lmbrd1, Lmbrd2, Lnpep, Lonp1,
Lonp2, Lonrf1, Lpar6, Lpcat2, Lpgat1, Lpin2, Lpl, Lpp, Lrba, Lrp1, Lrp10, Lrp6, Lrpprc, Lrrc2, Lrrc42, Lrrc8c, Ltbp4, Ltbr, Lum, Lurap1l, Luzp1, Ly6a, Lypla1, Macf1, Macir,
Macroh2a1, Maf, Mafb, Maged1, Magi3, Magt1, Maip1, Mal2, Man1a, Manea, Map1a, Map3k1, Map3k2, Map3k3, Map3k5, Map3k7, Map4k3, Mapk14, Mapkapk2, Mapkapk5, Mapre2, Marchf9, Marf1, Mark2, Mark3,
Mars1, Mars2, Marveld1, Mast2, Mat1a, Mat2b, Mavs, Max, Mbnl1, Mbnl2, Mbtps2, Mcl1, Mctp1, Mdfic, Med12, Med13l, Mef2a, Mef2c, Mef2d, Megf9, Meis1, Mex3c, Mfap3l, Mfn1, Mfsd12,
Mga, Mgat1, Mgat4a, Mgp, Mgrn1, Mgst3, Mia2, Mib1, Micu1, Micu2, Mid2, Mideas, Mindy3, Mink1, Miso1, Mitf, Mkln1, Mknk1, Mlf1, Mllt10, Mllt6, Mlxip, Mlycd, Mmadhc, Mmd,
Moap1, Mob1b, Mob3a, Mob3c, Mon1a, Mphosph8, Mpp7, Mpst, Mpv17, Mre11a, Mreg, Mrpl20, Mrpl37, Mrpl4, Mrpl44, Mrpl49, Mrps31, Mrps34, Mrps7, Msantd4, Msantd7, Msh2, Msn, Msra, mt-Co1,
mt-Cytb, Mta1, Mtarc1, Mtcl2, Mtdh, Mtfp1, Mthfr, Mtmr4, Mtor, Mtss1, Mttp, Mtus2, Mtx2, Mug1, Mvb12a, Mvb12b, Mvp, Mybl1, Mybpc3, Myc, Myh10, Myh9, Mylip, Mylk4, Myo10,
Myo18a, Myo1c, Myo1e, Myo1f, Myo5a, Myo9a, Myo9b, Myof, Myom1, Myom2, N4bp1, Naa15, Naa40, Nabp1, Nacc1, Naglu, Nap1l4, Narf, Nav1, Nbeal1, Nbeal2, Nbr1, Ncapd3, Ncbp3, Ncf1,
Nckap1, Nckap1l, Ncoa2, Ncoa3, Ncoa6, Ncor1, Ncor2, Ndc1, Ndel1, Ndfip2, Ndrg2, Ndufa9, Ndufb5, Ndufb8, Ndufv1, Ndufv3, Necap1, Nedd4, Neil1, Nek9, Nemp1, Net1, Neurl4, Nfat5, Nfatc1,
Nfatc2ip, Nfe2l1, Nfia, Nfib, Nfic, Nfix, Nfx1, Nhlrc2, Nid1, Nmt1, Nnmt, Noct, Nono, Nop56, Nop9, Nopchap1, Notch2, Notch3, Npc1, Npepps, Nppa, Npr2, Nprl3, Nr1d1, Nr3c1,
Nras, Nrep, Nrp2, Nsd1, Nsd2, Nsd3, Nsrp1, Nsun2, Nt5c3, Nt5c3b, Nuak1, Nub1, Nucb1, Nudt16l1, Numa1, Numb, Nup155, Nup205, Nup214, Nup50, Nup58, Nup62, Nup88, Nup98, Oas3,
Obscn, Obsl1, Ociad2, Oga, Ogdh, Ogdhl, Ogt, Olfml1, Onecut1, Orai1, Orc6, Orm1, Ormdl2, Os9, Osbp, Osbpl1a, Osbpl8, Osbpl9, Osgin1, Osgin2, Ostm1, Otc, Otub1, Otud1, Otud4,
Otud6b, Otud7b, Otulinl, Oxct1, Oxsr1, P4hb, Pa2g4, Pafah1b1, Pafah1b2, Pag1, Pah, Paip2, Pak1ip1, Pak2, Pakap, Palld, Pals2, Pam, Pan3, Pank1, Pank3, Papolg, Papss2, Parp10, Parp11,
Parp12, Parp14, Parp3, Pbld1, Pbld2, Pbxip1, Pcdh7, Pcdhgc3, Pcf11, Pck1, Pcna, Pcnx3, Pcsk6, Pcx, Pcyt1a, Pdcd11, Pde4d, Pde4dip, Pdgfb, Pdha1, Pdia3, Pdia4, Pdk1, Pdk4, Pdlim5,
Pdp2, Pds5a, Pecam1, Pecr, Pemt, Per1, Per3, Pex2, Pex26, Pex5, Pfkm, Pgap4, Pgm2l1, Pgrmc2, Phc2, Pheta1, Phf1, Phf12, Phf14, Phf2, Phf3, Phip, Phka1, Phlda1, Phlpp2,
Phospho2, Pi4ka, Pias4, Picalm, Pigr, Pik3c2a, Pik3cg, Pik3ip1, Pik3r1, Pik3r5, Pim1, Pim3, Pink1, Pip4k2b, Pip4p2, Pipox, Pithd1, Pitpnm2, Pkd1, Pkia, Pkn2, Pkp2, Plaa, Plag1, Plagl2,
Plau, Plbd2, Plcb4, Plec, Plekha5, Plekhf2, Plekhm3, Plg, Plin2, Plk2, Plk3, Plxna1, Pm20d2, Pml, Pmm2, Pmp22, Pnck, Pofut2, Pole4, Polr2b, Pomt2, Pon2, Popdc2, Por, Ppara,
Ppard, Ppip5k1, Ppip5k2, Ppm1k, Ppp1r3a, Ppp1r3d, Ppp1r3e, Ppp1r3g, Ppp2cb, Ppp2r1a, Ppp2r3a, Ppp2r5c, Ppp4r1, Ppp6c, Ppp6r1, Ppt2, Pptc7, Prdx3, Prdx6, Prim2, Prkaa2, Prkag2, Prkag3, Prkar2a, Prkca,
Prkcd, Prkce, Prkci, Prkcsh, Prkcz, Prlr, Prmt2ip, Prmt5, Prox1, Prpf4b, Prpf8, Prps1, Prpsap2, Prrc1, Prrc2a, Prrc2b, Prrc2c, Prrx1, Prune2, Psap, Psd3, Psen1, Pskh1, Psma2, Psma3,
Psma6, Psmb10, Psmd11, Psmd8, Psme1, Psme4, Pspc1, Ptbp3, Pter, Ptgfrn, Ptk2b, Ptp4a2, Ptpa, Ptpn11, Ptpn21, Ptpn3, Ptpn4, Ptpn9, Ptpra, Ptprc, Ptprd, Ptprf, Ptprj, Ptprm, Pttg1ip,
Pum1, Purb, Pus10, Pvr, Pygl, Pygo2, Pzp2, Qser1, R3hdm2, R3hdm4, Rab10, Rab11fip2, Rab12, Rab21, Rab3gap2, Rab5if, Rab6a, Rab7b, Rabac1, Rabep1, Rabgap1l, Rabggtb, Rabl6, Rac1, Rack1,
Rai14, Ralgapa2, Ralgapb, Ranbp2, Ranbp3, Ranbp9, Rap2a, Rapgef5, Rapgef6, Rara, Rarg, Rars1, Rars2, Rasa1, Rasa4, Rasal2, Rasgef1b, Rassf2, Raver1, Rb1, Rbl2, Rbm12, Rbm14, Rbm25, Rbm26,
Rbms1, Rbp4, Rbpj, Rbsn, Rc3h1, Rc3h2, Rcbtb1, Rchy1, Rcl1, Rcor1, Rdh11, Rdh16f2, Rdh7, Rela, Reln, Rest, Rev3l, Rfng, Rgs10, Rgs2, Rgs7bp, Rhoc, Rhod, Rhoq, Rhot1,
Rhot2, Rhpn2, Rictor, Rif1, Rilp, Rimoc1, Rint1, Riok2, Ripor1, Rlim, Rmdn2, Rmnd5a, Rmp24, Rnd3, Rnf103, Rnf113a2, Rnf128, Rnf13, Rnf144b, Rnf149, Rnf166, Rnf180, Rnf207, Rnf213, Rnf44,
Rnpep, Ro60, Robo4, Rock1, Rock2, Rpap1, Rpl5, Rprd2, Rps15a, Rps3, Rps6ka3, Rps6ka5, Rps6kc1, Rrad, Rragc, Rragd, Rrbp1, Rreb1, Rrm1, Rrn3, Rsbn1l, Rsc1a1, Rsf1, Rsu1, Rtcb,
Rtn2, Rtn3, Rtn4rl1, Rufy3, Rxrg, Ryr2, S100pbp, Saal1, Sae1, Sall1, Samd4b, Samd8, Samtor, Sanbr, Sap30bp, Sar1b, Sars1, Sash1, Sass6, Sbk1, Sbno1, Sc5d, Scaf4, Scaper, Scarb2,
Scd1, Scp2, Scyl2, Sdc2, Sdc3, Sdcbp, Sdha, Sdhaf2, Sdhaf4, Sdhd, Sec16a, Sec23a, Sec24a, Sec62, Sec63, Sel1l, Selenbp1, Selenof, Selenoo, Sema4d, Sema4g, Sema6a, Senp2, Senp6, Senp7,
Sept2, Septin11, Septin2, Septin7, Serac1, Serf2, Serinc1, Serinc3, Serpina10, Serpina1b, Serpina3k, Serpinc1, Serpine1, Serpinf1, Serpinf2, Serping1, Serpinh1, Sertad2, Setd1a, Setd1b, Setd2, Setdb1, Sf1, Sf3b2, Sfmbt1,
Sfswap, Sft2d1rt, Sft2d2, Sfxn2, Sgca, Sgk1, Sgpl1, Sh2b3, Sh3gl1, Sh3pxd2b, Sh3rf2, Shroom2, Sidt2, Sike1, Sirpa, Slbp, Slc10a5, Slc12a4, Slc15a3, Slc16a1, Slc16a10, Slc16a2, Slc16a6, Slc17a7, Slc18b1,
Slc22a7, Slc23a2, Slc25a11, Slc25a13, Slc25a21, Slc25a23, Slc25a3, Slc25a46, Slc25a51, Slc26a1, Slc27a2, Slc2a1, Slc31a1, Slc35a1, Slc35a3, Slc35f5, Slc35f6, Slc36a1, Slc37a2, Slc38a10, Slc38a2, Slc38a3, Slc38a4, Slc39a6, Slc40a1,
Slc41a2, Slc43a2, Slc44a1, Slc4a7, Slc66a2, Slc68a1, Slc6a8, Slc7a2, Slc8a1, Slc9a6, Slfn5, Slfn8, Slfn9, Smad2, Smad4, Smad7, Smarca2, Smarcd1, Smarcd2, Smarce1, Smc1a, Smc3, Smchd1, Smg1, Smg7,
Smim12, Smim15, Smox, Smpd1, Smpd3, Smug1, Smyd1, Smyd2, Snrnp200, Snrpb2, Snrpd2, Sntb2, Snx30, Snx5, Snx8, Socs4, Socs5, Son, Sorbs1, Sorbs2, Sp100, Spag9, Sparc, Spart, Spata6,
Specc1l, Speg, Spen, Spg7, Spop, Spopl, Spp1, Sppl2a, Sppl2b, Spr, Spred1, Spryd4, Spta1, Sptan1, Sptbn1, Srcap, Srebf1, Srebf2, Srgap2, Srgn, Srpra, Srrm2, Srsf3, Srsf4, Srsf6,
Ssr3, St3gal1, St3gal4, St6galnac2, Stab1, Stag1, Stag2, Stambp, Stard3nl, Stard5, Stard7, Stat1, Stim2, Stip1, Stk16, Stk35, Stk39, Stk4, Stk40, Ston1, Strn, Stt3b, Stx16, Stx6, Sult2a8,
Supt16, Surf4, Surf6, Susd6, Suz12, Syap1, Syne2, Synj1, Synpo2, Synrg, Tab2, Tacc1, Tacc2, Tacc3, Taf1, Taldo1, Taok1, Taok2, Tardbp, Tasor, Tat, Tatdn1, Tax1bp1, Tbcd, Tbce,
Tbk1, Tbl1xr1, Tbpl1, Tbx3, Tcf12, Tead1, Tecr, Tecrl, Tent4b, Tent5a, Tep1, Terf2, Tet3, Tex2, Tfb1m, Tfdp1, Tfe3, Tg, Tgfbr1, Tgm2, Thbd, Thbs1, Thoc1, Thoc3, Thop1,
Thrb, Tial1, Timm50, Timp2, Timp3, Tiparp, Tlcd4, Tle4, Tln1, Tlr8, Tm6sf2, Tm9sf2, Tmbim4, Tmbim6, Tmed3, Tmed5, Tmem102, Tmem106a, Tmem109, Tmem123, Tmem165, Tmem168, Tmem179b, Tmem205, Tmem243,
Tmem245, Tmem248, Tmem256, Tmem263, Tmem33, Tmem38a, Tmem38b, Tmem39b, Tmem59, Tmem60, Tmem64, Tmem70, Tmem87b, Tmem8b, Tmod1, Tmod3, Tmsb10, Tnf, Tnfaip1, Tnfaip2, Tnfrsf1a, Tnfsf9, Tnik, Tnk2, Tnks,
Tnks2, Tnpo2, Tnrc18, Tnrc6a, Tnrc6b, Tns1, Tns3, Tob2, Tom1l2, Tomm22, Tomm6, Tomm70a, Top2b, Topors, Tor1aip1, Tor1aip2, Tor1b, Tor3a, Tpcn2, Tpk1, Tpm3, Tpp1, Tpp2, Tpr, Trak2,
Tram1, Trappc1, Trappc11, Trappc9, Trib1, Trim14, Trim44, Trim7, Trim72, Trp53inp1, Trp53inp2, Trpc4ap, Trps1, Tsc22d2, Tsc22d3, Tshz1, Tspan2, Tspyl1, Tspyl5, Tstd2, Ttc17, Ttc3, Ttc38, Ttc7b, Ttn,
Ttyh2, Tubb4b, Tubgcp2, Tubgcp3, Tulp4, Twf1, Txlna, Txndc16, Txndc5, Txndc9, Txnl1, Txnrd1, Uba3, Ubac2, Ubap1, Ubap2, Ube2b, Ube2d2a, Ube2d3, Ube2g1, Ube2w, Ube3a, Ube3b, Ube3c, Ubfd1,
Ubl3, Ubl7, Ubp1, Ubqln2, Ubr1, Ubr3, Ubr4, Ubr5, Uchl5, Uggt1, Ugp2, Ugt1a7c, Ugt2b1, Uhrf2, Unc45b, Upf1, Uqcc1, Uqcrb, Uqcrc2, Uroc1, Usp10, Usp13, Usp14, Usp15, Usp19,
Usp2, Usp24, Usp25, Usp34, Usp37, Usp4, Usp42, Usp47, Usp48, Usp49, Usp5, Usp53, Usp54, Usp7, Usp8, Utp6, Uty, Vav1, Vav2, Vav3, Vcpip1, Vdac1, Vezf1, Vezt, Vipas39,
Vipr1, Virma, Vps11, Vps13b, Vps13c, Vps13d, Vps35, Vps39, Vps45, Vps54, Vps8, Vrk2, Vta1, Vwa8, Wac, Wars1, Wars2, Washc4, Wasl, Wbp11, Wbp4, Wdfy3, Wdfy4, Wdr1, Wdr20,
Wdr26, Wdr3, Wdr37, Wdr43, Wdr47, Wdr75, Wdr82, Wdr83os, Wdr91, Wdtc1, Wee1, Wfdc17, Wfdc21, Wnk1, Wrnip1, Wsb1, Wwp1, Xbp1, Xdh, Xirp1, Xpnpep1, Xpo1, Xpr1, Xrcc5, Xrn1,
Xtbd1, Yap1, Yars1, Yipf7, Ylpm1, Yrdc, Ythdc1, Ythdf2, Ythdf3, Ywhae, Ywhag, Ywhaz, Zbtb11, Zbtb16, Zbtb18, Zbtb20, Zbtb34, Zbtb39, Zbtb44, Zbtb7b, Zbtb9, Zc3h14, Zcchc2, Zcchc8, Zdhhc14,
Zdhhc6, Zdhhc9, Zeb1, Zeb2, Zfc3h1, Zfhx2, Zfhx3, Zfp106, Zfp207, Zfp212, Zfp26, Zfp275, Zfp280c, Zfp292, Zfp319, Zfp346, Zfp367, Zfp36l1, Zfp462, Zfp469, Zfp512b, Zfp518a, Zfp568, Zfp622, Zfp638,
Zfp652, Zfp655, Zfp706, Zfp709, Zfp9, Zfp91, Zfp958, Zfp964, Zfr, Zfyve21, Zfyve26, Zfyve9, Zhx1, Zhx3, Zmiz1, Zmym6, Zmynd8, Znhit2, Znrf1, Znrf2, Znrf3, Zranb1, Zswim8, Zyg11a, Zyg11b

Targets supported by HITS-CLIP, qCLASH (36):
Acbd5, Ankhd1, Ap3d1, Bcl2l11, Bhlhe40, Btaf1, Clptm1l, Coa5, Dck, Ddi2, Diaph2, Eif3a, Eif4g1, Gars1, Gigyf1, Kmt2c, Mapk8ip3, Med13, Msi2, Nfatc2, Nup153, Pnkd, Ppp1r15b, Qki, Retreg2,
Rtn4, Sf3b3, Sos2, Spryd3, Srf, Syngr2, Tm7sf2, Trappc10, Ubn2, Ulk1, Ywhah

Targets supported by qCLASH (50):
Actr10, Agap2, Ahsa1, Ankrd60, Anp32e, Aspm, Chsy1, Coq10a, Cpeb2, Cyb5r3, Dkc1, Dusp2, Eif1ad, Faf1, Foxo1, Gys1, Hnrnpul1, Ifnlr1, Ing5, Lpcat3, Man2a1, Mapk1, Mcm5, Mier1, Mier3,
mt-Atp6, Mtpn, Nars1, Ndufaf2, Nkrf, Orc3, Patl1, Plekha8, Preb, Rap2c, Rpl3, Rplp1, Sbf2, Slc36a4, Snrpb, Sp4, Sqstm1, Srsf1, Tpm3-rs7, Tyms, Ubr2, Uqcc2, Utp25, Xpo6, Zswim4
